Organism: Homo sapiens
Source: Enrichr library Rare Diseases GeneRIF Gene Lists
Set type: genes associated with a disease
Resource: https://www.ncbi.nlm.nih.gov/gene/about-generif

Genes (57):
CAMP CAT CCL20 CCR5 CD14 CD274 CD86 CIITA COL2A1 CSF2 CTLA4 CXCL8 DEFB4A ERN1 FCGR2A HLA-B IFNG IL10 IL12B IL15 IL17A IL18 IL1RN IL2 IL4
IL6 IRF1 KLRK1 LIG4 LMPH1B MBL2 MICA MIR1238 MIR139 MIR494 MIR6069 MMP9 MPO NOS2 PDCD1 PSMB8 PSMB9 PTPN22 RAB2A SELE SELL SLC11A1 SLC3A2 STX4 TAP1
TAP2 TGFB1 TLR2 TLR4 TNF TNFSF11 YIPF5

Set: Brucellosis
